Gene group: Glycerophosphocholine phosphodiesterases (GPPD)
Species: Drosophila melanogaster
Database: FlyBase gene groups
Identifier: FBgg0001392
Parent terms: subgroup of Phosphoric diester hydrolases (PDH)

Members (5):
- CG9394 (uncharacterized protein)
- CG3942 (uncharacterized protein)
- CG11619 (uncharacterized protein)
- CG18135 (uncharacterized protein)
- CG2818 (uncharacterized protein)
